mmu00020 Citrate cycle TCA cycle
Mus musculus, miEAA, miRWalk Pathways mature

microRNAs (15):
mmu-miR-122-5p mmu-miR-124-3p mmu-miR-15a-5p mmu-miR-181a-5p mmu-miR-23b-3p mmu-miR-24-3p mmu-miR-26a-5p mmu-miR-297a-5p mmu-miR-340-5p mmu-miR-34b-5p mmu-miR-425-5p mmu-miR-541-5p mmu-miR-743a-3p mmu-miR-7b-5p mmu-miR-9-5p
